Organism: Mus musculus
Source: Gene Ontology annotations
Aspect: molecular function
Evidence codes: IBA biological aspect of ancestor; IDA direct assay; IEA electronic annotation; IMP mutant phenotype; ISA sequence alignment; ISO sequence orthology; ISS sequence or structural similarity

Genes annotated directly (7):
- Dis3 (DIS3 homolog, exosome endoribonuclease and 3'-5' exoribonuclease): enables, ISS; IBA; IEA; ISO
- Dnase1l3 (deoxyribonuclease 1-like 3): enables, IDA PMID:12050166; IEA
- Ern1 (endoplasmic reticulum to nucleus signalling 1): enables, IDA PMID:11850408
- N4bp2 (NEDD4 binding protein 2): enables, ISO; IBA; IEA
- Rag1 (recombination activating 1): enables, IMP PMID:10601033; IMP PMID:19396172; IEA
- Setmar (SET domain without mariner transposase fusion): enables, ISO
- Tdp2 (tyrosyl-DNA phosphodiesterase 2): enables, ISA PMID:11478795

Genes annotated directly: enables, IEA; ISO (7):
- Ankle1 (ankyrin repeat and LEM domain containing 1)
- Ercc5 (excision repair cross-complementing rodent repair deficiency, complementation group 5)
- Ern2 (endoplasmic reticulum to nucleus signalling 2)
- Exog
- Mus81
- Rexo4 (REX4, 3'-5' exonuclease)
- Snd1 (staphylococcal nuclease and tudor domain containing 1)

Genes annotated directly: enables, IEA (7):
- Apex1
- Apex2
- Dnase1l1 (deoxyribonuclease 1-like 1)
- Endov
- Las1l (LAS1-like (S. cerevisiae))
- Mre11a (MRE11A homolog A, double strand break repair nuclease)
- Zranb3 (zinc finger, RAN-binding domain containing 3)

Shown not to apply (2):
- Alkbh2 (alkB homolog 2, alpha-ketoglutarate-dependent dioxygenase): enables, IDA PMID:16174769
- Alkbh3 (alkB homolog 3, alpha-ketoglutarate-dependent dioxygenase): enables, IDA PMID:16174769

Further genes annotated to more specific terms (125):
Ago2, Ago3, Ago4, Alkbh1, Ankzf1, Aplf, Aste1, Bivm, Cpsf3, Dbr1, Dclre1c, Dffb, Dicer1, Dna2, Dnase1, Dnase1l2, Dnase2a, Dnase2b, Drosha, Ear4, Elac1, Elac2, Eme1, Eme2, Endog,
Endou, Ercc1, Ercc4, Exo1, Fan1, Fastkd5, Fen1, Gen1, Gm22811, Gm22902, Gm23916, Gm23984, Gm24687, Gm24885, Gm24943, Gm25043, Gm25661, Gm25694, Gm25863, Gm26174, Gm26351, Gm26464, Hmga1, Hmga2, Ints11,
Khnyn, Lactb2, Mblac1, Mgme1, Mlh1, Mrpl44, Neil1, Neil2, Neil3, Nme1, Nob1, Nthl1, Nudt12, Nudt16, Nudt16l2, Nynrin, Ogg1, Piwil1, Piwil2, Pld6, Pms2, Polb, Pop1, Pop4, Pop5,
Pop7, Ppp1r8, Prorp, Ptbp1, Rad50, Rad51c, Rbbp8, Rcl1, Rida, Rmrp, Rnase1, Rnase2b, Rnaseh1, Rnaseh2a, Rnasek, Rnaset2a, Rnaset2b, Rpp14, Rpp21, Rpp25, Rpp30, Rpp38, Rpp40, Rpph1, Rprl2,
Rprl3, Rps3, Slfn14, Slfn8, Slfn9, Slx1b, Smg6, Spo11, Swt1, Tatdn1, Tatdn3, Tsen2, Tsen34, Tsnax, Uchl3, Xrcc1, Xrcc3, Xrcc4, Xrcc5, Xrcc6, Ybey, Zc3h12a, Zc3h12b, Zc3h12c, Zc3h12d

GO term: endonuclease activity
Catalysis of the cleavage of ester linkages within nucleic acids by creating internal breaks.
Identifier: GO:0004519
Parent terms: is a nuclease activity
Child terms with annotated genes: DNA endonuclease activity (63); RNA endonuclease activity (87)
